# PMC9701224-41467 2022 34899 MOESM11 ESM.xlsx-Commonly Down NGFR-KD-Unnamed 1

Organism: Homo sapiens
Source: Enrichr library Rummagene signatures
Set type: gene sets mined from supplementary tables of open-access papers
Resource: https://rummagene.com/

Labelled down (33):
- ALDH1A3 (aldehyde dehydrogenase 1 family member A3)
- BCHE (butyrylcholinesterase)
- BZW2 (basic leucine zipper and W2 domains 2)
- CADM1 (cell adhesion molecule 1)
- CIITA (class II major histocompatibility complex transactivator)
- CRYAB (crystallin alpha B)
- DHRS3 (dehydrogenase/reductase 3)
- EDNRB (endothelin receptor type B)
- GAS1 (growth arrest specific 1)
- GPNMB (glycoprotein nmb)
- GULP1 (GULP PTB domain containing engulfment adaptor 1)
- HLA-DMB (major histocompatibility complex, class II, DM beta)
- HLA-DQB1 (major histocompatibility complex, class II, DQ beta 1)
- HLA-DQB2 (major histocompatibility complex, class II, DQ beta 2)
- KAT2B (lysine acetyltransferase 2B)
- KHDRBS3 (KH RNA binding domain containing, signal transduction associated 3)
- KLF9 (KLF transcription factor 9)
- LYPD1 (LY6/PLAUR domain containing 1)
- MATN2 (matrilin 2)
- NCALD (neurocalcin delta)
- NLGN1 (neuroligin 1)
- PMP22 (peripheral myelin protein 22)
- POU3F2 (POU class 3 homeobox 2)
- PTPRZ1 (protein tyrosine phosphatase receptor type Z1)
- RNF150 (ring finger protein 150)
- SIPA1L2 (signal induced proliferation associated 1 like 2)
- SNRPB2 (small nuclear ribonucleoprotein polypeptide B2)
- SNTB1 (syntrophin beta 1)
- SNX10 (sorting nexin 10)
- SOX4 (SRY-box transcription factor 4)
- TIMP3 (TIMP metallopeptidase inhibitor 3)
- TMTC2 (transmembrane O-mannosyltransferase targeting cadherins 2)
- TRIM2 (tripartite motif containing 2)

Study: PMC9701224
